Organism: Homo sapiens
Source: Harmonizome dataset GO Cellular Component Annotations 2015
Set type: cellular component

Genes (7):
- LAMA1 (laminin subunit alpha 1)
- LAMA2 (laminin subunit alpha 2)
- LAMA3 (laminin subunit alpha 3)
- LAMA4 (laminin subunit alpha 4)
- LAMA5 (laminin subunit alpha 5)
- LAMB1 (laminin subunit beta 1)
- LAMC1 (laminin subunit gamma 1)

Set: laminin-1 complex
A laminin complex composed of alpha1, beta1 and gamma1 polypeptide chains. (Gene Ontology, GO_0005606)
Link: http://amigo.geneontology.org/amigo/term/GO:0005606
